positive regulation of metaphase/anaphase transition of meiosis I
Caenorhabditis elegans, Gene Ontology annotations

Any process that activates or increases the frequency, rate or extent of metaphase/anaphase transition of meiosis I.

Identifier: GO:1905188
Synonyms: positive regulation of meiosis I metaphase/anaphase transition
Parent terms: is a positive regulation of metaphase/anaphase transition of meiotic cell cycle; is a regulation of metaphase/anaphase transition of meiosis I
Regulates: positively regulates metaphase/anaphase transition of meiosis I
Aspect: biological process
Evidence codes: IMP mutant phenotype

Genes annotated directly (1):
- mat-3 (Cell division cycle protein 23 homolog): involved in, IMP PMID:17057243
